GeneRIF Biological Term Annotations
Organism: Homo sapiens
Source: Harmonizome
Statements describing functions of genes distilled from biomedical publications

CYP19A1, DNAJC1, IL6, ITIH4, NCOR2 (sant)
AR, DAB2IP, PAGE4, SKP2 (prostatecancer)
DUT, PRKD1, SNAI1 (ser11)
GJC1, GJD2 (mcx57)
COL4A1, COL4A2, F5 (porencephaly; NT MGI. (Human Disease Ontology, DOID_0060263))
F5, MTHFR (p058)
KLF4, MEIS1, MEIS2, PBX1, TLX1 (meis)
APP, RFX5, RFXAP, SLC6A3 (packs)
FLT1, GH1, NISCH (clonidine)
MIR199A2, MIR214 (mir199a214)
CFH, HLA-DQB1, HLA-DRB1, IL10, NOD2, TNF (panuveitis)
EOMES, HOXA9, POU4F2, TWIST1, VIM, ZNF154 (pou4f2; POU class 4 homeobox 2. The protein encoded by this gene is a member of the POU-domain transcription factor family and may be involved in maintaining visual system neurons in the retina. The level of the encoded protein is also elevated in a majority of breast cancers, resulting in accelerated tumor growth. [provided by RefSeq, Sep 2011] (NCBI Entrez Gene Database, 5458))
EVC, EVC2 (narrowness)
ABCG2, TOP2B (acridine)
KIT, PLEC, SLC4A1 (bizarre)
ABCB1, ALOX12B, KRAS (milligram)
ITPR3, NFASC, OPALIN (paranodal)
PITX2, PTCH1 (dermoid)
ATM, HIF1A, MTOR (serine696)
DDX20, MIR140, MMP13 (mirna140)
PLK3, RBBP8 (t847)
ABCB1, CYP2D6, HTR3B (metoclopramide; A member of the class of benzamides resulting from the formal condensation of 4-amino-5-chloro-2-methoxybenzoic acid with the primary amino group of N,N-diethylethane-1,2-diamine. (Chemical Entities of Biological Interest Ontology, CHEBI_107736))
AR, EGFR, NR3C2, NR4A1, RXRA (nongenotropic)
HSF1, PRKACA (s320)
NPPB, TNF, TREM1 (ventilator)
BMF, NFKBIA (ps341)
CCKAR, CCKBR (sling)
IL15, IL15RA, VAV1 (tyr26)
DDIT4, DDIT4L, MTOR, SP1 (rtp801)
ALMS1, C10orf90, CEP295 (c10orf90; chromosome 10 open reading frame 90.  (NCBI Entrez Gene Database, 118611))
